# GO0044459 plasma membrane part

Organism: Mus musculus
Source: miEAA, miRWalk GO mature

microRNAs (9):
mmu-miR-425-5p, mmu-let-7b-5p, mmu-miR-15a-5p, mmu-miR-297a-5p, mmu-miR-541-5p, mmu-miR-122-5p, mmu-miR-1a-3p, mmu-miR-301b-3p, mmu-miR-340-5p
